Set: FTC-133
Species: Homo sapiens
Database: Harmonizome dataset Sanger Dependency Map Cancer Cell Line Proteomics
Description: cell line derived from Thyroid Gland Carcinoma Metastasis (Cell Model Passports, SIDM00213)
Link: https://cellmodelpassports.sanger.ac.uk/passports/SIDM00213
Set type: cell line
Association: gene-cell line associations by differential expression of genes across cell lines
Measurement: protein expression by mass spectrometry

Higher abundance (100):
ABCF2, AHNAK2, AKAP12, AKAP13, ALPG, ARF4, ARHGAP4, ATP6AP1, ATP6V1D, BCAP29, BET1, C9orf78, CABP7, CALD1, CALU, CAPZA2, CC2D1A, CD70, CKM, CLIP2, CRTAP, DCP1A, ECE1, EMC10, EML1,
FKBP10, FKBP14, FNBP1, GALNT3, GEMIN4, HDAC1, HELLS, HMOX1, IFIT3, INHBA, INTS3, ITGA5, KCTD5, LMAN1, LOXL4, MGAT2, MGMT, MIB1, MICB, MMP14, MYDGF, MYL1, MYL11, NEK5, NEU1,
NFXL1, NFYB, NUMBL, OAS2, OFD1, P3H1, P3H3, P4HA2, PALM2AKAP2, PARN, PDIA4, PDIA5, PDLIM7, PHF3, PHYH, PLOD1, PNPLA6, POLG, POLR1E, PRKCSH, PVR, RASAL2, RHEB, RPS19P3, RSRC1,
SHKBP1, SLC12A9, SMG9, SND1, SSBP1, TFPT, THY1, TMA16, TMUB1, TP53BP1, TPM1, TPM4, TRAPPC4, TTC3, UBXN6, UPF3B, USE1, USP24, UTP15, VAMP5, VPS33A, VWA5B2, WDR33, YRDC, ZFP36L1

Lower abundance (97):
- ALKBH4 (alkB homolog 4, lysine demethylase)
- APOB (apolipoprotein B)
- ARGLU1 (arginine and glutamate rich 1)
- ATAD2 (ATPase family AAA domain containing 2)
- BCR (BCR activator of RhoGEF and GTPase)
- C1orf35 (chromosome 1 open reading frame 35)
- CAMK2G (calcium/calmodulin dependent protein kinase II gamma)
- CAMSAP2 (calmodulin regulated spectrin associated protein family member 2)
- CAMSAP3 (calmodulin regulated spectrin associated protein family member 3)
- CCDC137 (coiled-coil domain containing 137)
- CGN (cingulin)
- CNNM4 (cyclin and CBS domain divalent metal cation transport mediator 4)
- CNTRL (centriolin)
- COQ3 (coenzyme Q3, methyltransferase)
- CORO7 (coronin 7)
- CRABP2 (cellular retinoic acid binding protein 2)
- CTSF (cathepsin F)
- DDB1 (damage specific DNA binding protein 1)
- DDX23 (DEAD-box helicase 23)
- DDX52 (DExD-box helicase 52)
- DHRS11 (dehydrogenase/reductase 11)
- ERGIC2 (ERGIC and golgi 2)
- EVC2 (EvC ciliary complex subunit 2)
- GNB3 (G protein subunit beta 3)
- GPX3 (glutathione peroxidase 3)
- HEXIM1 (HEXIM P-TEFb complex subunit 1)
- HMGN5 (high mobility group nucleosome binding domain 5)
- HSP90AB4P (heat shock protein 90 alpha family class B member 4, pseudogene)
- IWS1 (interacts with SUPT6H, CTD assembly factor 1)
- KDM3B (lysine demethylase 3B)
- KRT75 (keratin 75)
- KTI12 (KTI12 chromatin associated homolog)
- LDAH (lipid droplet associated hydrolase)
- LOC100128898 (latexin pseudogene)
- LSR (lipolysis stimulated lipoprotein receptor)
- MDN1 (midasin AAA ATPase 1)
- MED18 (mediator complex subunit 18)
- MESTP4 (mesoderm specific transcript pseudogene 4)
- MLH1 (mutL homolog 1)
- MTA3 (metastasis associated 1 family member 3)
- MUC16 (mucin 16, cell surface associated)
- NDUFA2 (NADH:ubiquinone oxidoreductase subunit A2)
- NDUFS1 (NADH:ubiquinone oxidoreductase core subunit S1)
- NDUFS4 (NADH:ubiquinone oxidoreductase subunit S4)
- NDUFS6 (NADH:ubiquinone oxidoreductase subunit S6)
- NDUFV1 (NADH:ubiquinone oxidoreductase core subunit V1)
- NDUFV2 (NADH:ubiquinone oxidoreductase core subunit V2)
- NELFB (negative elongation factor complex member B)
- NOC4L (nucleolar complex associated 4 homolog)
- NOL8 (nucleolar protein 8)
- NOP58 (NOP58 ribonucleoprotein)
- NR2C2AP (nuclear receptor 2C2 associated protein)
- NUFIP1 (nuclear FMR1 interacting protein 1)
- PARP14 (poly(ADP-ribose) polymerase family member 14)
- PCBP3 (poly(rC) binding protein 3)
- PCF11 (PCF11 cleavage and polyadenylation factor subunit)
- PFKL (phosphofructokinase, liver type)
- PHF14 (PHD finger protein 14)
- PPIL1 (peptidylprolyl isomerase like 1)
- PPIL3 (peptidylprolyl isomerase like 3)
- PPP2CB (protein phosphatase 2 catalytic subunit beta)
- PRF1 (perforin 1)
- PRSS12 (serine protease 12)
- RBBP6 (RB binding protein 6, ubiquitin ligase)
- RBM15 (RNA binding motif protein 15)
- RBM6 (RNA binding motif protein 6)
- RCL1 (RNA terminal phosphate cyclase like 1)
- RMND1 (required for meiotic nuclear division 1 homolog)
- RPL22L1 (ribosomal protein L22 like 1)
- SART3 (spliceosome associated factor 3, U4/U6 recycling protein)
- SCAF11 (SR-related CTD associated factor 11)
- SCEL (sciellin)
- SCRN3 (secernin 3)
- SENP1 (SUMO specific peptidase 1)
- SERPINB9 (serpin family B member 9)
- SETD2 (SET domain containing 2, histone lysine methyltransferase)
- SETD3 (SET domain containing 3, actin N3(tau)-histidine methyltransferase)
- SF3B1 (splicing factor 3b subunit 1)
- SF3B2 (splicing factor 3b subunit 2)
- SLC25A3 (solute carrier family 25 member 3)
- SMG6 (SMG6 nonsense mediated mRNA decay factor)
- SNRNP200 (small nuclear ribonucleoprotein U5 subunit 200)
- SNRPA1 (small nuclear ribonucleoprotein polypeptide A')
- SNRPD2 (small nuclear ribonucleoprotein D2 polypeptide)
- SRSF1 (serine and arginine rich splicing factor 1)
- SRSF3 (serine and arginine rich splicing factor 3)
- ST14 (ST14 transmembrane serine protease matriptase)
- TMEM126A (transmembrane protein 126A)
- TMEM41B (transmembrane protein 41B)
- TOE1 (target of EGR1, exonuclease)
- TRIM23 (tripartite motif containing 23)
- TRMT2A (tRNA methyltransferase 2A)
- TSR2 (TSR2 ribosome maturation factor)
- USP39 (ubiquitin specific peptidase 39)
- WDR82 (WD repeat domain 82)
- XPO5 (exportin 5)
- ZNF579 (zinc finger protein 579)
